Compound: AZD-9742
Species: Homo sapiens
Database: Probes & Drugs

Targets (4):
- GYRA: biochemical pActivity 6.01
- GYRB: biochemical pActivity 7.52
- PARC: biochemical pActivity 5.1
- PARE: biochemical pActivity 5.1
